HMGN3 (high mobility group nucleosomal binding domain 3) (part 2 of 3)
Homo sapiens, TFLink, small- and large-scale evidence

Targets, continued:
GPBP1, GPBP1L1, GPC1, GPC2, GPC5, GPCPD1, GPD1L, GPD2, GPHRB, GPI, GPLD1, GPN1, GPN2, GPN3, GPNMB, GPR108, GPR137, GPR137C, GPR146, GPR148, GPR153, GPR157, GPR160, GPR162, GPR176,
GPR180, GPR21, GPR3, GPR35, GPR39, GPR63, GPR85, GPRC5C, GPRIN1, GPRIN2, GPS2, GPSM1, GPSM3, GPT2, GPX1, GPX4, GRAMD1A, GRAMD4, GRAP2, GRB10, GRB2, GRB7, GREM2, GRHL1, GRHL3,
GRHPR, GRID1, GRIK4, GRIN2D, GRIN3B, GRINA, GRK1, GRK2, GRK3, GRK4, GRK5, GRK6, GRM4, GRM8, GRN, GRPEL1, GRPEL2, GRSF1, GRTP1, GSDMA, GSDMD, GSDME, GSE1, GSK3A, GSK3B,
GSKIP, GSPT1, GSR, GSS, GSTA4, GSTM2, GSTM4, GSTO1, GSTO2, GSTP1, GSTZ1, GTF2A1, GTF2A2, GTF2E2, GTF2H1, GTF2H3, GTF2H4, GTF2H5, GTF2I, GTF2IRD1, GTF3A, GTF3C2, GTF3C3, GTF3C4, GTF3C5,
GTF3C6, GTPBP10, GTPBP2, GTPBP3, GTPBP6, GTPBP8, GTSE1, GTSF1, GUCD1, GUK1, GULP1, GUSB, GVQW3, GXYLT1, GYG1, GYPB, GYPE, GYS1, GZF1, GZMM, H1-0, H1-10, H1-2, H1-4, H2AC11,
H2AC20, H2AC21, H2AC25, H2AC6, H2AX, H2AZ1, H2AZ2, H2BC11, H2BC12, H2BC15, H2BC17, H2BC21, H2BC26, H2BC4, H2BC5, H2BC9, H3-3A, H3C1, H4C1, H6PD, HABP4, HACD1, HACD2, HACD3, HACE1,
HACL1, HADH, HADHB, HAGH, HAGHL, HAMP, HAND1, HAND2, HAPLN3, HAPSTR1, HARBI1, HARS1, HARS2, HAS3, HASPIN, HAT1, HAUS1, HAUS2, HAUS3, HAUS4, HAUS5, HAUS8, HAX1, HBEGF, HBP1,
HBQ1, HBS1L, HCFC1, HCFC1R1, HCFC2, HCN2, HCN3, HCST, HDAC1, HDAC10, HDAC11, HDAC2, HDAC3, HDAC4, HDAC5, HDAC6, HDAC7, HDDC2, HDDC3, HDGFL3, HDHD3, HDIP1, HEATR5A, HEATR6, HEBP2,
HECA, HECTD1, HECTD2, HECTD3, HECTD4, HEG1, HELZ, HEMK1, HEMK2, HEPH, HERC1, HERC3, HERC4, HERPUD1, HES1, HES2, HES4, HES6, HES7, HESX1, HEXB, HEXD, HEXIM1, HEXIM2, HEY1,
HEY2, HEYL, HFE, HGH1, HGSNAT, HHEX, HIBADH, HIBCH, HIF1A, HIGD1A, HIGD2B, HILPDA, HINT1, HINT2, HINT3, HIP1, HIPK1, HIPK2, HIPK3, HIRA, HIRIP3, HIVEP1, HIVEP2, HIVEP3, HJURP,
HK2, HLA-DMA, HLCS, HLF, HLTF, HM13, HMBS, HMCES, HMG20A, HMG20B, HMGA1, HMGB1, HMGB2, HMGCL, HMGCS1, HMGN1, HMGN2, HMGN3, HMGN4, HMGXB3, HMMR, HMOX2, HMX3, HNRNPA0, HNRNPA2B1,
HNRNPA3, HNRNPAB, HNRNPD, HNRNPDL, HNRNPF, HNRNPH1, HNRNPH3, HNRNPK, HNRNPL, HNRNPLL, HNRNPM, HNRNPR, HNRNPU, HNRNPUL1, HNRNPUL2, HNRNPUL2-BSCL2, HOATZ, HOMER1, HOMER2, HOMER3, HOMEZ, HOOK2, HOOK3, HORMAD1, HOXB2,
HOXB3, HOXB4, HOXB9, HOXC13, HOXC9, HP1BP3, HPCAL1, HPF1, HPN, HPRT1, HPS1, HPS3, HPS4, HPS5, HPS6, HRAS, HRC, HRK, HS1BP3, HS3ST3A1, HS3ST3B1, HS6ST1, HSBP1, HSD11B1L, HSD11B2,
HSD17B1, HSD17B10, HSD17B11, HSD17B12, HSD17B4, HSD17B6, HSD17B8, HSD3B7, HSDL1, HSDL2, HSF1, HSF2BP, HSF4, HSP90AB1, HSPA14, HSPA1A, HSPA1B, HSPA1L, HSPA4, HSPA4L, HSPA5, HSPA6, HSPA8, HSPA9, HSPB1,
HSPBAP1, HSPD1, HSPE1, HSPE1-MOB4, HSPG2, HTATIP2, HTATSF1, HTD2, HTR5A, HTRA2, HTT, HUNK, HUS1, HUWE1, HYAL2, HYAL3, HYCC1, HYKK, HYOU1, IARS1, IARS2, IBA57, IBTK, ICAM1, ICAM2,
ICAM4, ICAM5, ICE2, ICMT, ID1, ID2, IDE, IDH1, IDH2, IDH3A, IDH3G, IDI1, IDS, IDUA, IER2, IER3, IER3IP1, IER5, IER5L, IFFO2, IFI16, IFI27L1, IFITM10, IFITM3, IFNAR1,
IFNAR2, IFNGR1, IFNGR2, IFT122, IFT140, IFT20, IFT22, IFT25, IFT38, IFT43, IFT54, IFT56, IFT80, IFT88, IGF1R, IGF2BP1, IGF2BP2, IGF2BP3, IGF2R, IGFBP4, IGFBP6, IGFBPL1, IGFLR1, IGHMBP2, IGSF11,
IGSF3, IGSF8, IGSF9, IKBIP, IKBKB, IKBKG, IKZF1, IKZF3, IKZF5, IL10RA, IL10RB, IL11, IL11RA, IL12B, IL13RA1, IL15RA, IL17RA, IL17RB, IL17RC, IL18RAP, IL1R1, IL27RA, IL40, IL4I1, IL5,
IL5RA, IL6R, IL6ST, ILDR2, ILF3, ILK, ILKAP, ILRUN, IMMP2L, IMMT, IMPA1, IMPA2, IMPACT, IMPDH1, IMPDH2, INAFM1, INAFM2, INAVA, INCA1, INF2, ING1, ING2, ING5, INHA, INIP,
INKA1, INKA2, INO80, INO80C, INO80E, INPP4A, INPP5A, INPP5E, INPP5F, INPP5K, INPPL1, INSIG1, INSIG2, INSM2, INSR, INSRR, INTS1, INTS10, INTS11, INTS13, INTS14, INTS15, INTS4, INTS5, INTS6,
INTS7, IP6K2, IPMK, IPO11, IPO13, IPO4, IPO7, IPO9, IPPK, IQANK1, IQCB1, IQCC, IQCE, IQCH, IQCN, IQGAP1, IQGAP2, IQGAP3, IQSEC1, IQUB, IRAK1, IRAK1BP1, IRAK2, IRAK4, IRF1,
IRF2, IRF2BP1, IRF2BP2, IRF2BPL, IRF3, IRF6, IRF7, IRS2, IRX5, ISCA2, ISCU, ISG15, ISL1, ISL2, ISOC1, ISOC2, IST1, ISYNA1, ITCH, ITFG1, ITGA2, ITGA3, ITGA5, ITGA7, ITGA9,
ITGAE, ITGAV, ITGAX, ITGB1, ITGB1BP1, ITGB2, ITGB3, ITGB4, ITGB5, ITM2A, ITPKA, ITPKC, ITPR1, ITPR2, ITPRID2, ITPRIP, ITPRIPL2, ITSN2, IVNS1ABP, IZUMO4, JADE1, JADE2, JADE3, JAG2, JAGN1,
JAK1, JAK3, JARID2, JDP2, JKAMP, JMJD1C, JMJD4, JMJD6, JMJD7, JMJD8, JMY, JOSD1, JOSD2, JPT2, JRKL, JSRP1, JTB, JUN, JUNB, JUND, KANK2, KANK3, KANSL1, KANSL1L, KANSL2,
KANSL3, KARS1, KASH5, KAT14, KAT2B, KAT5, KAT6A, KAT6B, KATNA1, KATNAL1, KATNAL2, KATNBL1, KAZALD1, KBTBD13, KBTBD2, KBTBD3, KBTBD4, KBTBD6, KBTBD7, KCMF1, KCNA3, KCNA4, KCNAB2, KCNB1, KCNC3,
KCNC4, KCNE3, KCNG1, KCNH1, KCNH2, KCNH3, KCNH4, KCNH6, KCNH8, KCNIP2, KCNJ11, KCNJ2, KCNK1, KCNK13, KCNK15, KCNK5, KCNQ4, KCNS2, KCNS3, KCNT1, KCTD10, KCTD11, KCTD12, KCTD14, KCTD15,
KCTD17, KCTD18, KCTD19, KCTD2, KCTD21, KCTD3, KCTD5, KCTD6, KCTD7, KCTD9, KDELR1, KDELR2, KDELR3, KDF1, KDM1A, KDM1B, KDM2A, KDM3A, KDM3B, KDM4A, KDM4B, KDM4D, KDM5B, KDM6A, KDM6B,
KDM7A, KDSR, KEAP1, KEL, KGD4, KHDC4, KHDRBS1, KHDRBS3, KHK, KHNYN, KHSRP, KIAA0040, KIAA0319, KIAA0319L, KIAA0513, KIAA0753, KIAA0825, KIAA1143, KIAA1191, KIAA1328, KIAA1549, KIAA1586, KIAA1958, KIAA2013, KIF11,
KIF13A, KIF14, KIF15, KIF16B, KIF17, KIF18A, KIF18B, KIF19, KIF1B, KIF1C, KIF20B, KIF21A, KIF21B, KIF22, KIF26B, KIF27, KIF2A, KIF2C, KIF3A, KIF4A, KIF5A, KIF5B, KIF9, KIFC1, KIFC2,
KIFC3, KIN, KISS1R, KIZ, KLC1, KLC2, KLC3, KLF1, KLF10, KLF11, KLF13, KLF14, KLF15, KLF16, KLF2, KLF3, KLF4, KLF6, KLF7, KLHDC1, KLHDC10, KLHDC2, KLHDC4, KLHDC7B, KLHDC8B,
KLHL11, KLHL17, KLHL18, KLHL2, KLHL21, KLHL22, KLHL23, KLHL24, KLHL26, KLHL27, KLHL29, KLHL32, KLHL36, KLHL42, KLHL5, KLHL7, KLK1, KLK13, KLK8, KLLN, KLRG1, KMT2A, KMT2B, KMT2C, KMT2D,
KMT2E, KMT5A, KMT5B, KMT5C, KNOP1, KPNA1, KPNA2, KPNA3, KPNA4, KPNA5, KPNB1, KPTN, KRABD2, KRABD3, KRAS, KRCC1, KREMEN1, KREMEN2, KRI1, KRIT1, KRT10-AS1, KRT15, KRT18, KRT19, KRT8,
KRTCAP3, KSR1, KTI12, KXD1, KYAT1, L1CAM, L2HGDH, L3HYPDH, L3MBTL1, LACTB2, LAGE3, LAMA2, LAMA5, LAMB1, LAMB2, LAMC1, LAMC3, LAMP1, LAMP2, LAMP3, LAMTOR1, LAMTOR2, LAMTOR5, LAP3, LAPTM4A,
LARGE1, LARP1, LARP1B, LARP4B, LARP7, LARS2, LASP1, LATS1, LATS2, LBH, LBHD1, LBR, LBX2, LCA5L, LCAT, LCLAT1, LCN8, LCOR, LCORL, LCP1, LDAH, LDB1, LDHA, LDLR, LDLRAD3,
LDLRAP1, LEF1, LEKR1, LEMD2, LEMD3, LEPR, LEPROT, LEPROTL1, LETM1, LETMD1, LFNG, LGALS1, LGALS3, LGALS8, LHB, LHFPL2, LHPP, LHX1, LHX3, LHX4, LIG1, LIG3, LIG4, LIMA1, LIMD2,
LIMK1, LIMK2, LIMS1, LIN54, LIN7B, LIN7C, LIN9, LIPT1, LIPT2, LITAF, LIX1L, LLGL1, LLGL2, LMAN1, LMBR1, LMBRD1, LMBRD2, LMCD1, LMF2, LMLN, LMNA, LMNB1, LMNB2, LMNTD2, LMO2,
LMO4, LMTK2, LMTK3, LNP1, LNPEP, LNPK, LNX2, LOC101059915, LOC102724159, LOC112694756, LOC645967, LONP1, LONP2, LONRF1, LONRF3, LOXL2, LPCAT1, LPCAT2, LPCAT3, LPCAT4, LPGAT1, LPIN1, LPIN2, LPIN3, LPXN,
LRAT, LRATD1, LRATD2, LRBA, LRCH3, LRCH4, LRFN4, LRIF1, LRIG1, LRIG2, LRP1, LRP10, LRP11, LRP12, LRP2, LRP2BP, LRP3, LRP5, LRP5L, LRP6, LRP8, LRPAP1, LRR1, LRRC14, LRRC20,
LRRC23, LRRC24, LRRC27, LRRC28, LRRC32, LRRC36, LRRC37A3, LRRC37B, LRRC40, LRRC41, LRRC42, LRRC45, LRRC46, LRRC47, LRRC56, LRRC57, LRRC58, LRRC59, LRRC61, LRRC63, LRRC7, LRRC71, LRRC73, LRRC74B, LRRC75B,
LRRC8A, LRRC8B, LRRC8C, LRRC8D, LRRC8E, LRRCC1, LRRIQ3, LRRK1, LRRK2, LRRN1, LRSAM1, LRTOMT, LRWD1, LSM1, LSM10, LSM11, LSM14A, LSM14B, LSM2, LSM3, LSM4, LSM5, LSM6, LSM7, LSR,
LSS, LTAP1, LTBP1, LTBP2, LTBP3, LTBP4, LTK, LTO1, LTV1, LUC7L, LUC7L2, LUC7L3, LURAP1, LUZP1, LYAR, LYL1, LYN, LYNX1, LYPLA1, LYPLA2, LYPLAL1, LYRM1, LYRM4, LYRM9, LYSET,
LYSMD2, LYSMD3, LZIC, LZTR1, LZTS2, LZTS3, MACF1, MACIR, MACO1, MACROD1, MAD1L1, MAD2L1BP, MADCAM1, MAEA, MAF1, MAFA, MAFG, MAFK, MAGEA8, MAGEF1, MAGEH1, MAGI3, MAGIX, MAGOH, MAIP1,
MAJIN, MAK, MAK16, MALSU1, MALT1, MAMDC4, MAML1, MAML3, MAN1A1, MAN1A2, MAN1B1, MAN1C1, MAN2A1, MAN2A2, MAN2B1, MAN2B2, MAN2C1, MANBA, MANBAL, MANEAL, MANF, MAOA, MAP1A, MAP1B, MAP1LC3A,
MAP1LC3B, MAP1S, MAP2, MAP2K1, MAP2K2, MAP2K3, MAP2K4, MAP2K5, MAP2K7, MAP3K1, MAP3K10, MAP3K11, MAP3K12, MAP3K14, MAP3K21, MAP3K3, MAP3K4, MAP3K5, MAP3K8, MAP3K9, MAP4, MAP4K1, MAP4K2, MAP4K3, MAP4K5,
MAPDA, MAPK1, MAPK11, MAPK12, MAPK14, MAPK1IP1L, MAPK3, MAPK6, MAPK7, MAPK8, MAPK8IP1, MAPK8IP3, MAPK9, MAPKAP1, MAPKAPK3, MAPKAPK5, MAPKBP1, MAPRE1, MAPRE2, MAPRE3, MAPT, MARCHF2, MARCHF3, MARCHF5, MARCHF6,
MARCHF7, MARCHF8, MARCHF9, MARCKS, MARCKSL1, MARF1, MARK2, MARK3, MARK4, MARS2, MASP2, MAST1, MAST2, MAST3, MAST4, MASTL, MAT2A, MAT2B, MATCAP1, MATCAP2, MATR3, MAVS, MAX, MAZ, MBD1,
MBD2, MBD3, MBD3L1, MBD4, MBD5, MBD6, MBLAC1, MBLAC2, MBNL1, MBOAT1, MBOAT2, MBOAT7, MBTD1, MBTPS1, MBTPS2, MC1R, MC5R, MCAT, MCCC1, MCCC2, MCEE, MCF2L, MCF2L2, MCFD2, MCIDAS,
MCL1, MCM2, MCM3AP, MCM4, MCM5, MCM8, MCM9, MCMBP, MCOLN1, MCPH1, MCRIP1, MCRIP2, MCU, MCUB, MCUR1, MDC1, MDFIC, MDH2, MDK, MDM2, MDM4, MDN1, MDP1, ME1, MEAF6,
MEAK7, MECR, MED10, MED13, MED13L, MED14, MED15, MED16, MED17, MED20, MED21, MED22, MED23, MED24, MED25, MED28, MED29, MED30, MED31, MED4, MED8, MED9, MEF2A, MEF2B, MEF2C,
MEF2D, MEGF6, MEGF8, MEGF9, MEIG1, MEIOB, MEIS2, MELK, MELTF, MEMO1, MEPCE, MERTK, MESD, METAP1, METAP1D, METAP2, METRN, METRNL, METTL13, METTL15, METTL18, METTL21A, METTL22, METTL23, METTL26,
METTL2B, METTL4, METTL5, METTL6, METTL8, METTL9, MEX3A, MEX3B, MEX3D, MFAP3, MFAP3L, MFF, MFGE8, MFHAS1, MFN1, MFN2, MFNG, MFSD1, MFSD11, MFSD12, MFSD2B, MFSD6, MFSD8, MGAT2, MGAT4B,
MGAT5, MGAT5B, MGME1, MGRN1, MGST1, MGST3, MIA2, MIA3, MIB1, MIB2, MICAL2, MICAL3, MICALL1, MICALL2, MICB, MICOS13, MICU1, MICU2, MICU3, MID1IP1, MIDN, MIEF1, MIEF2, MIER1, MIER3,
MIF, MIF4GD, MIGA2, MIIP, MIMS1, MIMS2, MINDY1, MINDY2, MINK1, MINPP1, MIOS, MIOX, MIPEP, MIPOL1, MIR1915HG, MIS12, MIS18A, MIS18BP1, MISFA, MISO1, MISP, MISP3, MITF, MIX23, MKKS,
MKLN1, MKNK1, MKNK2, MKRN1, MKRN2, MKS1, MLEC, MLF1, MLH1, MLLT1, MLLT10, MLLT6, MLST8, MLX, MLXIP, MLXIPL, MLYCD, MMD, MMP11, MMP15, MMP17, MMP24OS, MMP25, MMS19, MMUT,
MND1, MNMIP1, MNS1, MNT, MNX1, MOAP1, MOB1A, MOB1B, MOB3A, MOB3B, MOB3C, MOB4, MOCOS, MOCS1, MOCS2, MOGAT1, MOGS, MON1A, MON2, MORC2, MORC3, MORF4L1, MORF4L2, MORN1, MORN2,
MOSPD2, MOSPD3, MPC1, MPC2, MPDU1, MPDZ, MPHOSPH10, MPHOSPH6, MPHOSPH8, MPI, MPLKIP, MPND, MPP1, MPP3, MPPE1, MPRIP, MPST, MPV17L2, MPZL1, MRAP2, MRC2, MREG, MRFAP1, MRGBP, MRI1,
MRM1, MRM2, MRM3, MROH1, MRPL10, MRPL11, MRPL12, MRPL14, MRPL15, MRPL16, MRPL17, MRPL18, MRPL19, MRPL2, MRPL20, MRPL21, MRPL28, MRPL3, MRPL33, MRPL34, MRPL36, MRPL37, MRPL38, MRPL39, MRPL4,
MRPL40, MRPL44, MRPL45, MRPL49, MRPL51, MRPL52, MRPL53, MRPL54, MRPL55, MRPL57, MRPL58, MRPL9, MRPS14, MRPS15, MRPS16, MRPS17, MRPS18A, MRPS2, MRPS23, MRPS24, MRPS25, MRPS26, MRPS31, MRPS33, MRPS34,
MRPS35, MRPS5, MRPS6, MRPS7, MRTFA, MRTFB, MRTO4, MS4A13, MSANTD2, MSANTD3, MSH3, MSH4, MSH5, MSH6, MSI2, MSL1, MSL2, MSL3, MSLNL, MSMO1, MSMP, MSN, MSRB1, MSRB2, MST1,
MST1R, MSTO1, MSX1, MT1G, MT1H, MT1X, MT2A, MTA1, MTA2, MTA3, MTCH1, MTCH2, MTCL1, MTCL2, MTDH, MTERF1, MTERF2, MTERF3, MTERF4, MTF1, MTF2, MTFMT, MTFP1, MTFR1, MTG1,
MTG2, MTHFD1, MTHFD1L, MTHFD2, MTHFR, MTHFS, MTHFSD, MTIF2, MTIF3, MTM1, MTMR10, MTMR12, MTMR14, MTMR3, MTMR4, MTNAP1, MTPN, MTRES1, MTREX, MTRF1L, MTRFR, MTSS2, MTURN, MTUS1, MTUS2,
MTX1, MTX2, MUC1, MUL1, MUS81, MUTYH, MVD, MVK, MXD1, MXD4, MXI1, MXRA7, MXRA8, MYADM, MYB, MYBL1, MYBL2, MYBPC2, MYBPHL, MYC, MYCL, MYD88, MYDGF, MYEOV, MYG1,
MYH10, MYH14, MYH9, MYL11, MYL12A, MYL12B, MYL3, MYL5, MYL6B, MYL9, MYLIP, MYO15A, MYO18A, MYO19, MYO1C, MYO1D, MYO5A, MYO6, MYO9B, MYORG, MYPOP, MYRF, MYSM1, MYT1, MZF1,
MZT1, MZT2A, MZT2B, N4BP2, N4BP2L2, N4BP3, NAA10, NAA15, NAA16, NAA20, NAA30, NAA38, NAA40, NAA50, NAA60, NAA80, NAAA, NAALADL2, NAB1, NAB2, NABP1, NABP2, NACC1, NACC2, NADK,
NADK2, NADSYN1, NAE1, NAGA, NAGK, NAGLU, NAIF1, NALF1, NAMPT, NANOS1, NANOS3, NANP, NANS, NAP1L1, NAP1L4, NAPA, NAPB, NAPEPLD, NAPG, NAPRT, NARF, NAT10, NAT9, NATD1, NAV1,
NAV2, NAXD, NAXE, NBEAL1, NBEAL2, NBN, NBPF1, NBPF11, NBPF12, NBPF3, NCAM2, NCAPD2, NCAPG, NCAPG2, NCAPH, NCAPH2, NCBP1, NCBP2, NCBP2AS2, NCBP3, NCDN, NCK1, NCK2, NCKAP1, NCKAP5L,
NCOA1, NCOA2, NCOA3, NCOA4, NCOA5, NCOR1, NCOR2, NCR3LG1, NDC80, NDE1, NDEL1, NDFIP1, NDFIP2, NDOR1, NDRG2, NDST1, NDST2, NDUFA10, NDUFA11, NDUFA12, NDUFA3, NDUFA6, NDUFA7, NDUFAB1, NDUFAF3,
NDUFAF4, NDUFAF5, NDUFAF6, NDUFB1, NDUFB10, NDUFB7, NDUFB9, NDUFC2-KCTD14, NDUFS1, NDUFS2, NDUFS6, NDUFS7, NDUFV1, NDUFV2, NDUFV3, NEBL, NECAB3, NECAP2, NECTIN1, NECTIN2, NEDD1, NEDD4, NEDD4L, NEIL2, NEIL3,
NEK1, NEK11, NEK4, NEK5, NEK7, NEK8, NELFB, NELFCD, NELFE, NEMP1, NEMP2, NENF, NET1, NETO2, NEU1, NEU3, NEURL1B, NEURL2, NEURL4, NF2, NFASC, NFAT5, NFATC1, NFATC3, NFE2,
NFE2L2, NFE2L3, NFIA, NFIB, NFIL3, NFIX, NFKB1, NFKB2, NFKBIA, NFKBID, NFRKB, NFS1, NFU1, NFX1, NFYA, NGLY1, NGRN, NHEJ1, NHERF1, NHERF2, NHLRC1, NHLRC3, NHLRC4, NHP2, NHSL1,
NHSL3, NIBAN1, NICN1, NIF3L1, NIFK, NIN, NINJ1, NIP7, NIPA1, NIPA2, NIPAL1, NIPBL, NIPSNAP1, NIPSNAP2, NIPSNAP3A, NIPSNAP3B, NISCH, NIT1, NIT2, NKAIN1, NKAIN4, NKAPL, NKD1, NKD2, NKIRAS1,
NKIRAS2, NKRF, NKTR, NKX3-2, NLE1, NLGN2, NLK, NLN, NLRX1, NME1, NME2, NME3, NME4, NME6, NMNAT1, NMNAT3, NMRAL1, NMRK1, NMT1, NMT2, NMU, NMUR1, NOB1, NOC2L, NOC3L,
NOC4L, NOCT, NOD1, NOL11, NOL4L, NOL7, NOL8, NOL9, NOLC1, NOM1, NOP14, NOP2, NOP53, NOP56, NOP9, NOPCHAP1, NOS1AP, NOS3, NOSIP, NOTCH1, NOXA1, NOXO1, NPAS1, NPAS3, NPAT,
NPB, NPC1, NPDC1, NPEPPS, NPHP1, NPHP3, NPHP4, NPHS1, NPIPB2, NPL, NPLOC4, NPM1, NPM3, NPPB, NPRL2, NPRL3, NPTN, NPTXR, NPW, NQO2, NR1D1, NR1D2, NR1H2, NR1H3, NR2C2,
NR2E1, NR2F2, NR2F6, NR4A1, NR4A2, NR4A3, NR6A1, NRARP, NRAS, NRBF2, NRBP2, NRDC, NRF1, NRG4, NRGN, NRIP3, NRM, NRN1L, NRROS, NRSN2, NRXN2, NSA2, NSD1, NSD2, NSD3,
NSDHL, NSL1, NSMAF, NSMCE2, NSMCE3, NSMCE4A, NSMF, NSUN2, NSUN5, NSUN6, NT5C, NT5C1A, NT5C2, NT5C3A, NT5DC1, NT5DC2, NT5DC3, NT5M, NTAN1, NTAQ1, NTHL1, NTN3, NTNG2, NTPCR, NTRK1,
NUAK2, NUB1, NUBP1, NUBP2, NUBPL, NUCB1, NUCB2, NUCLEOLIN, NUDC, NUDCD1, NUDCD3, NUDT1, NUDT15, NUDT16, NUDT16L1, NUDT17, NUDT18, NUDT19, NUDT22, NUDT3, NUDT4, NUDT4B, NUDT8, NUDT9, NUF2,
NUFIP2, NUMA1, NUMBL, NUP107, NUP133, NUP153, NUP155, NUP160, NUP188, NUP210, NUP214, NUP37, NUP42, NUP43, NUP50, NUP54, NUP58, NUP62, NUP62CL, NUP85, NUP88, NUP93, NUP98, NUS1, NUSAP1,
NUTF2, NXPE3, NXPH1, NXPH3, NXPH4, NXT1, NXT2, NYAP1, OAF, OARD1, OAS3, OAT, OAZ1, OAZ2, OBSCN, OBSCN-AS1, OBSL1, OCRL, ODAD1, ODC1, ODF2, ODR4, OFD1, OGA, OGDH,
OGDHL, OGFOD2, OGFOD3, OGFR, OGG1, OIP5, OLA1, OLFM2, OMA1, ONECUT2, OPA1, OPLAH, OPN3, OPRL1, ORAI1, ORAI2, ORAI3, ORC2, ORC3, ORC5, ORC6, ORMDL1, ORMDL3, OSBP2, OSBPL11,
OSBPL6, OSBPL7, OSBPL8, OSBPL9, OSCAR, OSER1, OSMR, OSR2, OST4, OSTF1, OTUB1, OTUD1, OTUD3, OTUD4, OTUD5, OTUD6B, OTUD7A, OTUD7B, OTULIN, OTX1, OVCA2, OXCT1, OXLD1, OXNAD1, OXSM,
OXTR, P2RX1, P2RX6, P2RY6, P3H1, P3H3, P4HA1, P4HA3, P4HB, P4HTM, PA2G4, PAAF1, PABIR1, PABIR2, PABIR3, PABPC1, PABPC1L, PABPC4, PACC1, PACRG, PACRGL, PACS1, PACS2, PACSIN1, PACSIN2,
PACSIN3, PADI2, PAF1, PAFAH1B1, PAFAH1B2, PAFAH1B3, PAFAH2, PAICS, PAIP2, PAK1, PAK2, PALB2, PALD1, PALLD, PALS1, PALS2, PAM16, PAN3, PANK1, PANK3, PANK4, PANO1, PANX1, PANX2, PAPOLG,
PAPSS1, PAQR3, PAQR4, PAQR8, PAQR9, PARD6A, PARD6B, PARK7, PARL, PARN, PARP1, PARP10, PARP11, PARP14, PARP16, PARP2, PARP3, PARP4, PARP6, PARP9, PARPBP, PARS2, PASK, PATL1, PATL2,
PATZ1, PAXIP1, PAXX, PBK, PBLD, PBRM1, PBX2, PBX3, PC, PCBD1, PCBD2, PCBP1, PCBP2, PCBP3, PCBP4, PCCA, PCCB, PCDH9, PCED1A, PCED1B, PCF11, PCGF2, PCGF3, PCGF5, PCID2,
PCK1, PCK2, PCLAF, PCM1, PCMT1, PCMTD1, PCMTD2, PCNA, PCNP, PCNT, PCNX1, PCNX3, PCNX4, PCOLCE, PCSK4, PCSK7, PCSK9, PCTP, PCYOX1, PCYOX1L, PCYT1A, PCYT2, PDAP1, PDCD11, PDCD2,
PDCD4, PDCD5, PDCD6, PDCD6IP, PDCL2, PDE11A, PDE2A, PDE3B, PDE4A, PDE4C, PDE6D, PDE7A, PDE8A, PDF, PDGFA, PDGFRB, PDHB, PDIA3, PDIA4, PDIA5, PDIA6, PDIK1L, PDK1, PDK3, PDLIM1,
PDLIM2, PDLIM3, PDLIM4, PDLIM5, PDLIM7, PDPK1, PDRG1, PDS5A, PDS5B, PDSS1, PDSS2, PDXDC1, PDXK, PDXP, PDZD11, PDZD2, PDZD7, PDZD8, PDZD9, PEAK1, PEAK3, PEAR1, PEBP4, PECR, PEDS1,
PEDS1-UBE2V1, PELI1, PELI3, PELP1, PEMT, PENK, PER1, PER3, PERCC1, PERP, PET117, PEX10, PEX12, PEX13, PEX2, PEX26, PEX3, PEX39, PEX5, PEX6, PFAS, PFDN2, PFKFB1, PFKFB2, PFKFB3,
PFKFB4, PFKL, PFKM, PFKP, PFN1, PFN4, PGAM1, PGAM5, PGAP2, PGAP3, PGBD1, PGBD2, PGBD4, PGBD5, PGD, PGGHG, PGGT1B, PGK1, PGLS, PGM2, PGM2L1, PGM3, PGP, PGPEP1, PGR,
PGRMC1, PGRMC2, PGS1, PHACTR4, PHAF1, PHC2, PHC3, PHETA1, PHF1, PHF10, PHF13, PHF14, PHF19, PHF2, PHF20, PHF20L1, PHF21A, PHF23, PHF3, PHF6, PHF7, PHF8, PHGDH, PHIP, PHKA1,
PHKA2, PHKB, PHKG2, PHLDA2, PHLDB1, PHLPP1, PHLPP2, PHOSPHO1, PHOSPHO2, PHPT1, PHRF1, PHTF1, PHTF2, PHYH, PHYHIP, PHYKPL, PI16, PI4K2A, PI4K2B, PI4KA, PI4KB, PIAS1, PIAS2, PIAS3, PIAS4,
PICALM, PIDD1, PIERCE1, PIERCE2, PIEZO1, PIGA, PIGC, PIGG, PIGH, PIGL, PIGN, PIGO, PIGP, PIGQ, PIGS, PIGT, PIGV, PIGW, PIGX, PIGY, PIGZ, PIH1D1, PIK3AP1, PIK3C2A, PIK3C2B,
PIK3C3, PIK3CA, PIK3CB, PIK3CD, PIK3IP1, PIK3R1, PIK3R2, PIK3R3, PIKFYVE, PIM1, PIM2, PIM3, PIMREG, PIN1, PINK1, PINLYP, PINX1, PIP4K2A, PIP4K2B, PIP4K2C, PIP4P2, PIP5K1B, PIP5K1C, PIP5KL1, PIPOX,
PIR, PISD, PITHD1, PITPNA, PITPNC1, PITPNM1, PITPNM2, PITRM1, PITX1, PITX2, PITX3, PIWIL4, PJA2, PJVK, PKD1, PKD1L2, PKD2, PKD2L2, PKDCC, PKIG, PKM, PKMYT1, PKN1, PKN2, PKN3,
PKNOX1, PKP2, PKP4, PLA2G15, PLA2G4B, PLA2G6, PLAAT3, PLAG1, PLAGL1, PLAGL2, PLAU, PLAUR, PLBD2, PLCB2, PLCB3, PLCD1, PLCD3, PLCG1, PLCG2, PLCL1, PLCXD1, PLCXD2, PLD1, PLD2, PLD3,
PLD6, PLEC, PLEKHA1, PLEKHA2, PLEKHA3, PLEKHA5, PLEKHA6, PLEKHB2, PLEKHF2, PLEKHG2, PLEKHG4, PLEKHG5, PLEKHG6, PLEKHH1, PLEKHH2, PLEKHH3, PLEKHM2, PLEKHM3, PLEKHN1, PLEKHO1, PLEKHO2, PLGRKT, PLIN3, PLIN5, PLK1,
PLK3, PLK4, PLK5, PLLP, PLOD1, PLP2, PLPBP, PLPP1, PLPP5, PLPP6, PLPPR2, PLPPR3, PLS1, PLSCR1, PLSCR2, PLSCR3, PLSCR4, PLVAP, PLXNA3, PLXNB2, PLXNB3, PM20D2, PMAIP1, PMEPA1, PMM1,
PMPCA, PMPCB, PMS1, PMS2, PNCK, PNKD, PNKP, PNMA1, PNMA8A, PNMT, PNP, PNPLA4, PNPLA6, PNPLA7, PNPLA8, PNPO, PNPT1, PNRC1, POC1B, PODXL2, POFUT1, POFUT2, POFUT3, POFUT4, POGK,
POGLUT1, POGLUT2, POGLUT3, POGZ, POLA1, POLA2, POLB, POLD1, POLD2, POLD3, POLD4, POLDIP2, POLDIP3, POLE, POLE2, POLE3, POLE4, POLG, POLG2, POLH, POLI, POLK, POLL, POLM, POLN,
POLR1A, POLR1C, POLR1D, POLR1E, POLR1G, POLR1H, POLR2A, POLR2C, POLR2D, POLR2E, POLR2H, POLR2I, POLR2L, POLR2M, POLR3C, POLR3D, POLR3E, POLR3H, POLR3K, POLRMT, POM121, POM121C, POMGNT2, POMK, POMP,
POMT1, POMT2, POP1, POP7, POR, PORCN, POT1, POU2F1, POU2F2, POU3F1, POU3F2, POU4F2, POU5F1, POU6F1, PPA2, PPAN, PPARA, PPARD, PPARGC1B, PPAT, PPCDC, PPCS, PPDPF, PPFIA1, PPFIA3,
PPFIA4, PPHLN1, PPIA, PPIB, PPIC, PPID, PPIF, PPIH, PPIL2, PPIL3, PPIL4, PPM1A, PPM1D, PPM1E, PPM1F, PPM1G, PPM1H, PPM1J, PPM1K, PPM1L, PPM1M, PPM1N, PPOX, PPP1CA, PPP1CB,
PPP1CC, PPP1R12A, PPP1R12B, PPP1R12C, PPP1R13B, PPP1R14A, PPP1R14B, PPP1R14C, PPP1R15A, PPP1R15B, PPP1R16A, PPP1R16B, PPP1R18, PPP1R2, PPP1R21, PPP1R26, PPP1R35, PPP1R3B, PPP1R3D, PPP1R3E, PPP1R3G, PPP1R7, PPP1R8, PPP1R9B, PPP2CA,
PPP2R1A, PPP2R2A, PPP2R3A, PPP2R3B, PPP2R3C, PPP2R5A, PPP2R5B, PPP2R5C, PPP2R5D, PPP2R5E, PPP3CC, PPP3R1, PPP4R1, PPP4R2, PPP4R3A, PPP4R3B, PPP5C, PPP5D1P, PPP6C, PPP6R1, PPP6R2, PPRC1, PPT1, PPT2, PPTC7,
PQBP1, PRADC1, PRAG1, PRAME, PRCP, PRDM1, PRDM10, PRDM15, PRDM2, PRDM4, PRDX2, PRDX3, PRDX4, PRDX5, PRDX6, PREB, PRELID1, PRELID2, PRELID3A, PRELID3B, PREP, PREPL, PREX1, PRH1, PRICKLE1,
PRICKLE3, PRICKLE4, PRIM1, PRIMPOL, PRKAA1, PRKAA2, PRKAB1, PRKAB2, PRKACA, PRKACB, PRKAG1, PRKAG2, PRKAR1A, PRKAR1B, PRKAR2A, PRKAR2B, PRKCA, PRKCB, PRKCD, PRKCE, PRKCG, PRKCI, PRKCQ, PRKCZ, PRKD2,
PRKD3, PRKDC, PRKN, PRKRA, PRKRIP1, PRKX, PRMT2IP, PRMT3, PRMT6, PRMT7, PRMT9, PRNP, PROCA1, PROKR1, PRORP, PROS1, PROSER1, PROSER2, PROSER3, PRPF18, PRPF19, PRPF38B, PRPF40A, PRPF40B, PRPF6,
PRPH, PRPSAP1, PRPSAP2, PRR14L, PRR16, PRR19, PRR25, PRR29, PRR3, PRR35, PRR4, PRR5, PRR7, PRRC1, PRRC2A, PRRC2B, PRRT1, PRRT2, PRRT3, PRRT4, PRSS27, PRSS50, PRTFDC1, PRTG, PRUNE1,
PRX, PRXL2B, PRXL2C, PSAP, PSAT1, PSCA, PSD, PSEN1, PSEN2, PSENEN, PSIP1, PSKH1, PSMA1, PSMA4, PSMA7, PSMB9, PSMC2, PSMC3, PSMC3IP, PSMC4, PSMD11, PSMD12, PSMD13, PSMD2, PSMD3,
PSMD5, PSMD6, PSMD7, PSMD8, PSMD9, PSME1, PSME2, PSME3, PSME4, PSMF1, PSMG1, PSMG2, PSMG3, PSMG4, PSPC1, PSPH, PSRC1, PSTK, PSTPIP2, PTAR1, PTBP1, PTBP2, PTBP3, PTCD1, PTCH1,
PTCH2, PTDSS1, PTDSS2, PTEN, PTER, PTGER1, PTGER2, PTGER3, PTGER4, PTGES2, PTGES3, PTGES3L, PTGFRN, PTGR2, PTGR3, PTGS1, PTK2B, PTK6, PTK7, PTMA, PTMS, PTOV1, PTP4A1, PTP4A2, PTP4A3,
PTPA, PTPDC1, PTPMT1, PTPN1, PTPN12, PTPN18, PTPN21, PTPN23, PTPN4, PTPN6, PTPN9, PTPRA, PTPRCAP, PTPRE, PTPRH, PTPRJ, PTPRM, PTPRN2, PTPRS, PTPRU, PTRH1, PTRHD1, PTTG1, PTTG1IP, PUM1,
PUM2, PURA, PURB, PURG, PUS1, PUS10, PUS7, PUS7L, PUSL1, PVR, PWWP2A, PWWP2B, PWWP3A, PXK, PXMP2, PXN, PXT1, PYCR1, PYCR2, PYCR3, PYGB, PYGO2, PYM1, PYURF, QARS1,
QDPR, QKI, QRFP, QRICH1, QRICH2, QRSL1, QSER1, QSOX1, QSOX2, QTGAL, QTMAN, QTRT1, R3HDM2, RAB10, RAB11A, RAB11FIP1, RAB11FIP2, RAB11FIP3, RAB11FIP4, RAB11FIP5, RAB12, RAB18, RAB1A, RAB1B, RAB20,
RAB21, RAB22A, RAB23, RAB24, RAB28, RAB29, RAB2A, RAB31, RAB32, RAB34, RAB35, RAB36, RAB37, RAB39A, RAB3A, RAB3B, RAB3D, RAB3GAP2, RAB3IL1, RAB3IP, RAB40B, RAB40C, RAB43, RAB4A, RAB4B,
RAB5A, RAB5C, RAB5IF, RAB6A, RAB7A, RAB8A, RAB8B, RAB9A, RABAC1, RABEP2, RABEPK, RABGAP1, RABGAP1L, RABGEF1, RABGGTA, RABIF, RABL2B, RABL6, RAC1, RAC2, RAC3, RAD17, RAD18, RAD21, RAD21L1,
RAD23A, RAD23B, RAD51AP2, RAD51C, RAD51D, RAD52, RAD54B, RAD54L, RAD9A, RAD9B, RADIL, RAF1, RAG1, RAI1, RAI14, RALA, RALB, RALBP1, RALGAPA1, RALGAPA2, RALGDS, RALGPS1, RALGPS2, RALY, RAN,
RANBP1, RANBP10, RANBP2, RANBP3, RANBP9, RANGAP1, RAP1B, RAP1GAP, RAP1GDS1, RAP2A, RAP2B, RAP2C, RAPGEF1, RAPGEF2, RAPGEF3, RAPGEFL1, RAPH1, RARA, RARG, RARS1, RARS2, RASA1, RASA2, RASA3, RASD1
